Organism: Saccharomyces cerevisiae S288C
Source: Gene Ontology annotations
Aspect: biological process
Evidence codes: IMP mutant phenotype

Genes annotated directly (1):
- GCN4: involved in, IMP PMID:29628310

Further genes annotated to more specific terms (23):
GCN1, GCN2, GIR2, MSN2, MSN4, MTC5, NPR2, NPR3, PSR1, PSR2, RBG1, RBG2, RPS10A, RPS10B, SEH1, SNF12, SNF2, SWI1, TEF1, TEF2, TMT1, WHI2, YIH1

GO term: response to amino acid starvation
Any process that results in a change in state or activity of a cell or an organism (in terms of movement, secretion, enzyme production, gene expression, etc.) as a result of deprivation of amino acids.
Identifier: GO:1990928
Parent terms: is a response to starvation
Child terms with annotated genes: cellular response to amino acid starvation (24)
